Organism: Homo sapiens
Source: miEAA, KEGG mature

microRNAs (522):
hsa-let-7b-5p hsa-miR-103a-2-5p hsa-miR-106a-5p hsa-miR-106b-5p hsa-miR-10a-5p hsa-miR-10b-5p hsa-miR-1179 hsa-miR-1182 hsa-miR-1185-1-3p hsa-miR-1185-2-3p hsa-miR-1199-5p hsa-miR-1207-5p hsa-miR-122-3p hsa-miR-122-5p hsa-miR-1225-3p hsa-miR-1226-3p hsa-miR-1227-3p hsa-miR-1231 hsa-miR-1233-5p hsa-miR-1234-3p hsa-miR-1237-3p hsa-miR-124-3p hsa-miR-1244 hsa-miR-1247-3p hsa-miR-1248
hsa-miR-1250-3p hsa-miR-1251-5p hsa-miR-1255a hsa-miR-1255b-5p hsa-miR-125a-3p hsa-miR-125a-5p hsa-miR-125b-5p hsa-miR-1260b hsa-miR-1262 hsa-miR-1266-3p hsa-miR-1271-5p hsa-miR-1273h-5p hsa-miR-128-3p hsa-miR-1281 hsa-miR-1285-3p hsa-miR-1285-5p hsa-miR-129-1-3p hsa-miR-129-2-3p hsa-miR-129-5p hsa-miR-1291 hsa-miR-1296-3p hsa-miR-1296-5p hsa-miR-1301-3p hsa-miR-1304-3p hsa-miR-1306-5p
hsa-miR-1307-3p hsa-miR-133a-3p hsa-miR-140-3p hsa-miR-142-3p hsa-miR-142-5p hsa-miR-143-3p hsa-miR-145-5p hsa-miR-1470 hsa-miR-148a-3p hsa-miR-148b-3p hsa-miR-149-3p hsa-miR-149-5p hsa-miR-150-5p hsa-miR-151a-5p hsa-miR-151b hsa-miR-152-3p hsa-miR-153-5p hsa-miR-155-5p hsa-miR-15a-5p hsa-miR-15b-5p hsa-miR-16-5p hsa-miR-17-5p hsa-miR-181a-5p hsa-miR-181b-5p hsa-miR-182-5p
hsa-miR-183-5p hsa-miR-185-5p hsa-miR-186-3p hsa-miR-186-5p hsa-miR-188-5p hsa-miR-18a-3p hsa-miR-1908-5p hsa-miR-1914-3p hsa-miR-1915-3p hsa-miR-192-5p hsa-miR-193a-3p hsa-miR-193b-3p hsa-miR-193b-5p hsa-miR-195-5p hsa-miR-196b-3p hsa-miR-196b-5p hsa-miR-197-3p hsa-miR-1976 hsa-miR-199a-5p hsa-miR-200a-5p hsa-miR-200b-5p hsa-miR-202-5p hsa-miR-204-5p hsa-miR-20a-5p hsa-miR-20b-5p
hsa-miR-21-5p hsa-miR-211-5p hsa-miR-2110 hsa-miR-2116-3p hsa-miR-2116-5p hsa-miR-214-5p hsa-miR-216a-3p hsa-miR-216a-5p hsa-miR-216b-5p hsa-miR-218-5p hsa-miR-219b-3p hsa-miR-22-5p hsa-miR-221-5p hsa-miR-2276-5p hsa-miR-2277-3p hsa-miR-23b-3p hsa-miR-24-3p hsa-miR-26b-3p hsa-miR-26b-5p hsa-miR-27a-3p hsa-miR-27b-3p hsa-miR-302a-3p hsa-miR-302a-5p hsa-miR-302b-3p hsa-miR-302b-5p
hsa-miR-302c-3p hsa-miR-302c-5p hsa-miR-302d-3p hsa-miR-302d-5p hsa-miR-302e hsa-miR-302f hsa-miR-30a-5p hsa-miR-30b-3p hsa-miR-30c-1-3p hsa-miR-30c-2-3p hsa-miR-3123 hsa-miR-3128 hsa-miR-3134 hsa-miR-3136-5p hsa-miR-3143 hsa-miR-3145-5p hsa-miR-3150a-5p hsa-miR-3150b-3p hsa-miR-3150b-5p hsa-miR-3157-5p hsa-miR-3163 hsa-miR-3179 hsa-miR-3180 hsa-miR-3180-3p hsa-miR-3184-5p
hsa-miR-3185 hsa-miR-3187-5p hsa-miR-3190-5p hsa-miR-3196 hsa-miR-3202 hsa-miR-320a-3p hsa-miR-320b hsa-miR-324-3p hsa-miR-324-5p hsa-miR-325 hsa-miR-328-3p hsa-miR-330-3p hsa-miR-330-5p hsa-miR-331-3p hsa-miR-335-5p hsa-miR-342-5p hsa-miR-345-5p hsa-miR-346 hsa-miR-34a-5p hsa-miR-34b-3p hsa-miR-3609 hsa-miR-3611 hsa-miR-3612 hsa-miR-3614-5p hsa-miR-3615
hsa-miR-3616-3p hsa-miR-3622a-3p hsa-miR-3622a-5p hsa-miR-3622b-3p hsa-miR-3622b-5p hsa-miR-3663-5p hsa-miR-3667-3p hsa-miR-3672 hsa-miR-3681-3p hsa-miR-3689a-3p hsa-miR-3689b-3p hsa-miR-3689c hsa-miR-3689d hsa-miR-372-3p hsa-miR-373-3p hsa-miR-374c-3p hsa-miR-375-3p hsa-miR-376a-3p hsa-miR-377-3p hsa-miR-377-5p hsa-miR-378a-3p hsa-miR-378a-5p hsa-miR-382-5p hsa-miR-383-3p hsa-miR-3919
hsa-miR-3925-3p hsa-miR-3926 hsa-miR-3929 hsa-miR-3934-5p hsa-miR-3940-3p hsa-miR-3945 hsa-miR-423-3p hsa-miR-423-5p hsa-miR-424-5p hsa-miR-4252 hsa-miR-4253 hsa-miR-4264 hsa-miR-4271 hsa-miR-4279 hsa-miR-4281 hsa-miR-4283 hsa-miR-4284 hsa-miR-4290 hsa-miR-4306 hsa-miR-4315 hsa-miR-4318 hsa-miR-4319 hsa-miR-432-3p hsa-miR-4326 hsa-miR-433-3p
hsa-miR-4422 hsa-miR-4423-3p hsa-miR-4423-5p hsa-miR-4436b-3p hsa-miR-4439 hsa-miR-4443 hsa-miR-4468 hsa-miR-4469 hsa-miR-4476 hsa-miR-4478 hsa-miR-4481 hsa-miR-4485-5p hsa-miR-452-5p hsa-miR-4524a-3p hsa-miR-4524b-3p hsa-miR-4533 hsa-miR-4534 hsa-miR-4536-3p hsa-miR-454-5p hsa-miR-455-3p hsa-miR-4632-5p hsa-miR-4635 hsa-miR-4639-3p hsa-miR-4642 hsa-miR-4644
hsa-miR-4667-3p hsa-miR-4668-3p hsa-miR-4676-3p hsa-miR-4677-5p hsa-miR-4684-5p hsa-miR-4687-5p hsa-miR-4691-3p hsa-miR-4693-3p hsa-miR-4693-5p hsa-miR-4695-5p hsa-miR-4698 hsa-miR-4701-3p hsa-miR-4703-3p hsa-miR-4714-3p hsa-miR-4717-5p hsa-miR-4719 hsa-miR-4720-5p hsa-miR-4722-3p hsa-miR-4722-5p hsa-miR-4725-3p hsa-miR-4726-3p hsa-miR-4727-5p hsa-miR-4728-3p hsa-miR-4728-5p hsa-miR-4736
hsa-miR-4738-3p hsa-miR-4740-3p hsa-miR-4745-5p hsa-miR-4763-3p hsa-miR-4768-3p hsa-miR-4772-3p hsa-miR-4784 hsa-miR-4786-5p hsa-miR-4787-5p hsa-miR-4790-5p hsa-miR-4793-5p hsa-miR-4794 hsa-miR-4796-3p hsa-miR-4797-3p hsa-miR-4797-5p hsa-miR-4799-3p hsa-miR-4803 hsa-miR-483-3p hsa-miR-484 hsa-miR-491-5p hsa-miR-493-3p hsa-miR-496 hsa-miR-497-5p hsa-miR-498-5p hsa-miR-5001-3p
hsa-miR-5004-3p hsa-miR-5007-5p hsa-miR-5008-5p hsa-miR-5009-5p hsa-miR-505-5p hsa-miR-508-5p hsa-miR-5089-5p hsa-miR-510-3p hsa-miR-512-3p hsa-miR-513a-5p hsa-miR-515-5p hsa-miR-516a-3p hsa-miR-516b-3p hsa-miR-517-5p hsa-miR-5189-5p hsa-miR-5193 hsa-miR-5194 hsa-miR-5197-5p hsa-miR-519d-3p hsa-miR-519e-5p hsa-miR-520a-3p hsa-miR-520b-3p hsa-miR-520c-3p hsa-miR-520d-3p hsa-miR-520d-5p
hsa-miR-520e-3p hsa-miR-520f-3p hsa-miR-524-5p hsa-miR-526b-3p hsa-miR-542-3p hsa-miR-544a hsa-miR-548ah-5p hsa-miR-548ao-5p hsa-miR-548ax hsa-miR-548az-5p hsa-miR-548n hsa-miR-548s hsa-miR-548t-5p hsa-miR-552-3p hsa-miR-554 hsa-miR-5571-5p hsa-miR-5582-5p hsa-miR-5585-5p hsa-miR-5588-5p hsa-miR-5590-3p hsa-miR-564 hsa-miR-5682 hsa-miR-5690 hsa-miR-578 hsa-miR-582-5p
hsa-miR-585-5p hsa-miR-593-5p hsa-miR-595 hsa-miR-605-5p hsa-miR-6069 hsa-miR-6081 hsa-miR-6082 hsa-miR-6085 hsa-miR-6086 hsa-miR-6089 hsa-miR-612 hsa-miR-6131 hsa-miR-6134 hsa-miR-615-3p hsa-miR-6165 hsa-miR-618 hsa-miR-619-5p hsa-miR-622 hsa-miR-627-3p hsa-miR-628-3p hsa-miR-629-3p hsa-miR-640 hsa-miR-642a-5p hsa-miR-645 hsa-miR-648
hsa-miR-649 hsa-miR-6499-3p hsa-miR-650 hsa-miR-6500-3p hsa-miR-6501-5p hsa-miR-6502-3p hsa-miR-6506-5p hsa-miR-6514-3p hsa-miR-6515-3p hsa-miR-6516-5p hsa-miR-653-5p hsa-miR-654-3p hsa-miR-660-3p hsa-miR-661 hsa-miR-663a hsa-miR-664a-5p hsa-miR-665 hsa-miR-668-5p hsa-miR-6720-3p hsa-miR-6727-3p hsa-miR-6728-3p hsa-miR-6731-5p hsa-miR-6734-3p hsa-miR-6734-5p hsa-miR-6735-5p
hsa-miR-6736-5p hsa-miR-6738-3p hsa-miR-6738-5p hsa-miR-6744-5p hsa-miR-6747-3p hsa-miR-6749-3p hsa-miR-6751-3p hsa-miR-6755-5p hsa-miR-6758-5p hsa-miR-6759-3p hsa-miR-676-5p hsa-miR-6760-5p hsa-miR-6764-5p hsa-miR-6771-3p hsa-miR-6775-3p hsa-miR-6776-5p hsa-miR-6777-3p hsa-miR-6778-3p hsa-miR-6778-5p hsa-miR-6779-3p hsa-miR-6779-5p hsa-miR-6780a-5p hsa-miR-6780b-5p hsa-miR-6782-3p hsa-miR-6785-5p
hsa-miR-6787-5p hsa-miR-6788-5p hsa-miR-6790-3p hsa-miR-6791-3p hsa-miR-6793-3p hsa-miR-6794-3p hsa-miR-6799-5p hsa-miR-6801-3p hsa-miR-6801-5p hsa-miR-6805-5p hsa-miR-6807-5p hsa-miR-6810-3p hsa-miR-6811-3p hsa-miR-6812-3p hsa-miR-6813-5p hsa-miR-6816-5p hsa-miR-6817-3p hsa-miR-6821-3p hsa-miR-6829-3p hsa-miR-6832-3p hsa-miR-6835-3p hsa-miR-6836-3p hsa-miR-6838-5p hsa-miR-6840-3p hsa-miR-6840-5p
hsa-miR-6843-3p hsa-miR-6845-3p hsa-miR-6847-3p hsa-miR-6848-3p hsa-miR-6850-3p hsa-miR-6851-5p hsa-miR-6856-5p hsa-miR-6860 hsa-miR-6861-5p hsa-miR-6862-5p hsa-miR-6864-3p hsa-miR-6864-5p hsa-miR-6865-3p hsa-miR-6866-3p hsa-miR-6868-5p hsa-miR-6869-5p hsa-miR-6870-3p hsa-miR-6871-3p hsa-miR-6871-5p hsa-miR-6873-3p hsa-miR-6876-5p hsa-miR-6878-5p hsa-miR-6879-5p hsa-miR-6880-5p hsa-miR-6881-3p
hsa-miR-6883-3p hsa-miR-6883-5p hsa-miR-6890-3p hsa-miR-6892-3p hsa-miR-7106-3p hsa-miR-7106-5p hsa-miR-7107-5p hsa-miR-7110-3p hsa-miR-7114-5p hsa-miR-7150 hsa-miR-7153-3p hsa-miR-7162-5p hsa-miR-744-3p hsa-miR-744-5p hsa-miR-7515 hsa-miR-764 hsa-miR-765 hsa-miR-766-3p hsa-miR-767-5p hsa-miR-7843-5p hsa-miR-7847-3p hsa-miR-7977 hsa-miR-8055 hsa-miR-8058 hsa-miR-8063
hsa-miR-8073 hsa-miR-8075 hsa-miR-8082 hsa-miR-8085 hsa-miR-873-5p hsa-miR-877-3p hsa-miR-877-5p hsa-miR-892a hsa-miR-892c-3p hsa-miR-9-3p hsa-miR-9-5p hsa-miR-922 hsa-miR-92a-3p hsa-miR-92b-3p hsa-miR-93-3p hsa-miR-93-5p hsa-miR-935 hsa-miR-942-5p hsa-miR-943 hsa-miR-96-5p hsa-miR-98-5p hsa-miR-99b-5p

microRNA set: Fructose and mannose metabolism
